PMC7185212 F2
Homo sapiens, Enrichr library PFOCR Pathways 2023

Study: PMC7185212
Set type: genes read from a pathway figure of a published paper
Resource: https://pfocr.wikipathways.org/

Genes (9):
APC BATF CCR7 CD28 EOMES IFNG IL2 RUNX3 TCF7
